# HMG20A (high mobility group 20A)

Organism: Homo sapiens
Source: DoRothEA, low-confidence levels D and E
Confidence scale: A (highest, curated) to E (lowest, predicted from motifs or co-expression)

Confidence E, positive mode of regulation (545):
AASDH, ACTR8, ACVR2A, ADAR, ADNP, AFF1, AGO1, AHCYL2, AKAP10, AKAP11, ALG10, ALG10B, ALG11, ALKBH8, ALMS1, ANAPC1, ANGEL1, ANKFY1, ANKRD17, ANKRD50, AP2B1, APAF1, APPBP2, APPL1, AQR,
ARFGEF2, ARIH1, ARK2N, ARL1, ARMCX3, ARNT, ARPIN, ASH1L, ASH2L, ATF7, ATM, ATP7A, ATR, ATRN, ATXN7L3B, B3GALNT2, BACE1, BBX, BCL9, BECN1, BIRC6, BOD1L1, BPTF, BRD10, BRD3,
BRWD3, CAND1, CAPN7, CAPRIN1, CASP8AP2, CBX5, CCAR1, CCP110, CD47, CDC23, CDC40, CDC5L, CDK12, CDKAL1, CELF1, CEP295, CEP97, CEPT1, CFAP418, CHD6, CHD8, CHD9, CHIC1, CIAO1, CKAP5,
CLASP2, CLCC1, CLINT1, CNOT1, CNOT2, COG1, COG3, COG5, COG6, COPG2, COQ6, COX18, CPLANE1, CPSF6, CREB1, CSE1L, CSNK2A1, CTDSPL2, CTNND1, CUL5, CWC27, CYB5R5, DCAF17, DCAF7, DCP1A,
DDHD2, DDX42, DDX46, DDX6, DDX60, DENND4C, DEPDC5, DHX35, DHX9, DIP2B, DMXL1, DNAJC11, DNAJC13, DNAJC16, DNAJC24, DNAJC27, DNM1L, DOP1A, DPP8, DPY19L4, DROSHA, DSTYK, DYRK1A, EBLN2, EIF2AK2,
EIF4G3, ELK4, EMC1, EPC1, EPC2, EPG5, EPM2AIP1, ERAP1, ERCC6, ERCC6L2, ERLIN2, EXOC4, EXOSC9, EYA3, FAM120B, FAM120C, FAM219B, FAN1, FASTKD2, FBXO11, FBXO21, FBXO22, FBXO38, FBXW2, FBXW8,
FCF1, FEZ2, FIP1L1, FIRRM, FKBP14, FKBP15, FKTN, FOXJ2, FOXJ3, FRS2, FTO, FUBP1, FUBP3, G2E3, G3BP1, GABPA, GANAB, GARRE1, GCC2, GFM1, GIGYF2, GIT2, GNL3L, GOLGA8R, GON4L,
GOPC, GPALPP1, GPATCH2, GPATCH8, GPBP1L1, GPR107, GSE1, GSTCD, GTF2H3, GTF2I, GTF3C3, HDHD2, HEATR1, HEATR5B, HECTD1, HELZ, HERC1, HLTF, HNRNPR, HPS3, HS2ST1, IBTK, ILK, INTS2, IPO8,
IREB2, ITCH, IWS1, KAT7, KDM3B, KDM4A, KDM5A, KIAA0586, KIAA0825, KLHL20, KLHL28, KLHL42, KLHL9, KMT2E, KRABD5, KRIT1, KRR1, LARP7, LATS1, LEPROT, LEPROTL1, LMBR1, LMBRD2, LONP2, LRIG2,
LRIG3, LRP6, LRPPRC, LTN1, M6PR, MAGED1, MAN1A2, MAP3K1, MAP3K2, MAP3K7, MAPK1, MARCHF6, MBD4, MBTPS2, MCM3AP, MCM6, MCM9, MCPH1, MED14, MED23, MEF2A, METTL16, MFAP3, MGA, MIS18BP1,
MKLN1, MLH3, MPHOSPH9, MRPS9, MRTFB, MSH3, MTNAP1, MTPAP, MTREX, MTX3, MYCBP2, MYSM1, NAA35, NAT10, NCBP1, NCOA2, NCSTN, NEK4, NEK9, NEMF, NEMP2, NF1, NFAT5, NFATC3, NHLRC2,
NOL8, NPAT, NR2C2, NRDE2, NRIP1, NSD1, NSUN3, NT5C2, NUCKS1, NUP133, NUP155, NUP160, NUP205, NUP54, OCIAD1, PARG, PARN, PARP1, PARP11, PATL1, PAXIP1, PCDHB13, PCDHGB7, PCNX4, PEX1,
PGGT1B, PHAX, PHC3, PHF2, PHF6, PHF7, PIAS1, PIGM, PIK3C3, PIK3R4, PJA2, PKN2, PLEKHM3, PLRG1, PMS2, PNPO, POFUT3, POLA1, POLK, POLR2B, POLR3A, POMK, PPAT, PPHLN1, PPIG,
PPIP5K2, PREPL, PRKDC, PRP4K, PRPF40A, PRRC1, PRRC2B, PRRC2C, PSD3, PSMA6, PSPC1, PTAR1, PTPN4, PTPN9, PUM1, PUS7L, QSER1, QTRT2, RAB3GAP2, RABGAP1, RAD50, RASA1, RBBP4, RBFOX2, RBL2,
RBM12B, RBM41, RBSN, RC3H2, RECQL, RFC1, RFWD3, RFX7, RHBDD1, RNF111, RNF141, RNF169, RNF38, RPA2, RPAP2, RPL18A, RPRD1B, RPRD2, RSBN1L, RSRC1, RTF1, RUSF1, SART3, SCAF11, SCAF8,
SCYL3, SDAD1, SDCCAG8, SEC23IP, SEC24C, SETDB1, SF3B3, SFMBT2, SHPRH, SIKE1, SKIC3, SLC24A1, SLC25A15, SLC25A30, SLC25A53, SLC30A6, SLC30A9, SLC35B4, SLC4A1AP, SLC7A6OS, SLF1, SLTM, SMAD1, SMAD5, SMARCA2,
SMARCAD1, SMARCC2, SMC1A, SMC4, SMG6, SMG7, SNX13, SON, SP1, SP3, SPG11, SPICE1, SPIN1, SREK1, SRFBP1, SRSF8, STAG1, STAM, STAMBP, STAT1, STK4, STT3A, STX17, SUPT16H, SUPT20H,
SYNRG, TAB3, TADA1, TAF1, TAF2, TAOK1, TASOR2, TBCCD1, TBCEL, TBL1XR1, TCF12, TCF4, TCTN3, TET2, TEX10, TFCP2, TGOLN2, THOC2, TLK1, TM9SF4, TMED4, TMEM131, TMEM161B, TMEM184C, TMEM39A,
TMEM41A, TNRC6B, TOGARAM1, TOP2B, TOP3A, TP53BP1, TPP2, TPR, TRAF6, TRAPPC10, TRAPPC11, TRAPPC13, TRIM44, TRRAP, TRUB1, TSLIG2, TSLIG3B, TSPAN31, TSR1, TSSK4, TSTD2, TTC21B, TTC28, TTF2, TTI1,
TTLL5, TUBGCP3, TUBGCP5, TYW1, UBAP2, UBAP2L, UBE2V1, UBE3A, UBE4A, UBFD1, UBP1, UBQLN1, UBR2, UBXN4, UFL1, UFSP2, UHRF2, USP33, USP34, USP37, USP8, USP9X, UTP14C, UTP20, VGLL4,
VHL, VPS13B, VPS36, VPS41, VTA1, WDR11, WDR7, WDR70, WDR73, WDR82, XIAP, XPO4, XPO7, YLPM1, YTHDC2, ZBTB44, ZC3H14, ZC3HAV1L, ZCCHC4, ZFYVE9, ZKSCAN1, ZMYM4, ZNF207, ZNF280C, ZNF283,
ZNF292, ZNF384, ZNF397, ZNF407, ZNF445, ZNF45, ZNF484, ZNF507, ZNF573, ZNF619, ZNF644, ZNF675, ZNF699, ZNF75D, ZNF81, ZNF852, ZRANB3, ZSCAN12, ZXDA, ZZZ3
